herpes simplex virus keratitis
Xenopus laevis, Alliance of Genome Resources disease annotations

A keratitis that has material basis in herpes simplex type infection.

Identifier: DOID:0080158
Synonyms: herpes simplex keratitides; Herpes Simplex Keratitis; Keratitis, Herpetic; ocular herpes simplex
Parent terms: is a keratitis; is a herpes simplex; is a Viral Eye Infections
Evidence codes: IEA electronic annotation

Associated genes (2):
- apoe.L (apolipoprotein E L homeolog): implicated via orthology, IEA based on APOE (Hsa)
- apoe.S (apolipoprotein E S homeolog): implicated via orthology, IEA based on APOE (Hsa)
